# E2f6 (E2F transcription factor 6)

Organism: Mus musculus
Source: TransmiR v3, ChIP-seq

Level 1: binding at a predicted promoter (40):
mmu-mir-101c, mmu-mir-12192, mmu-mir-12194, mmu-mir-138-2, mmu-mir-17, mmu-mir-18a, mmu-mir-1933, mmu-mir-1951, mmu-mir-1967, mmu-mir-1970b, mmu-mir-19a, mmu-mir-19b-1, mmu-mir-20a, mmu-mir-3076, mmu-mir-339, mmu-mir-3535, mmu-mir-483, mmu-mir-5624, mmu-mir-5627, mmu-mir-592, mmu-mir-6236, mmu-mir-6345, mmu-mir-6369, mmu-mir-6374, mmu-mir-6403,
mmu-mir-672, mmu-mir-688, mmu-mir-6896, mmu-mir-6902, mmu-mir-6941, mmu-mir-6956, mmu-mir-7021, mmu-mir-7115, mmu-mir-7237, mmu-mir-7666, mmu-mir-8109, mmu-mir-9-3, mmu-mir-92a-1, mmu-mir-9718, mmu-mir-9b-3

Level 2: binding at a promoter supported by high-throughput data (51):
mmu-mir-6938, mmu-mir-153, mmu-mir-5100, mmu-mir-5131, mmu-let-7d, mmu-mir-6951, mmu-mir-7648, mmu-mir-7a-1, mmu-let-7i, mmu-let-7g, mmu-mir-6901, mmu-mir-717, mmu-mir-7068, mmu-mir-7674, mmu-mir-6977, mmu-mir-687, mmu-mir-8094, mmu-mir-7026, mmu-let-7f-1, mmu-mir-7084, mmu-mir-1190, mmu-mir-7092, mmu-mir-7053, mmu-mir-30d, mmu-mir-491,
mmu-mir-31, mmu-mir-6384, mmu-mir-6986, mmu-mir-6962, mmu-mir-7675, mmu-let-7a-1, mmu-mir-7672, mmu-mir-6898, mmu-mir-350, mmu-mir-7071, mmu-mir-149, mmu-mir-1247, mmu-mir-140, mmu-mir-6904, mmu-mir-7081, mmu-mir-7065, mmu-mir-130a, mmu-mir-6973b, mmu-mir-7033, mmu-mir-151, mmu-mir-721, mmu-mir-340, mmu-mir-6975, mmu-mir-5619, mmu-mir-3971,
mmu-mir-3103
